GO term: CAAX-box protein maturation
Species: Mus musculus
Database: Gene Ontology annotations
Description: A series of specific posttranslational modifications to the CAAX box region of CAAX box proteins. CAAX box proteins are eukaryotic proteins that contain a CAAX motif where the C is a cysteine, the two A residues are aliphatic amino acids and the X can be one of several amino acids. The CAAX-box proteins undergo three sequential, enzymatic, post-translational modifications essential to their targeting: First, the proteins are prenylated by one of two prenyltransferases called farnesyltransferase and geranylgeranyltransferase-I. Prenylation results in the covalent attachment of either farnesyl or geranylgeranyl isoprenoid groups to the cysteine in the CAAX box motif. Prenylation is followed by proteolytic removal of the last three amino acids of the protein (AAX). Finally, the newly exposed carboxylate group of the isoprenylcysteine is methylated by an ER-associated prenyl-dependent carboxylmethyltransferase.
Identifier: GO:0080120
Parent terms: is a protein maturation
Child terms with annotated genes: CAAX-box protein processing (3)
Aspect: biological process
Evidence codes: IDA direct assay; IEA electronic annotation; IMP mutant phenotype; ISO sequence orthology

Genes annotated directly (6):
- Fntb (farnesyltransferase, CAAX box, beta): involved in, IMP PMID:33098528
- Pggt1b (protein geranylgeranyltransferase type I, beta subunit): involved in, IDA PMID:14622576; IMP PMID:21266780
- Rce1 (Ras converting CAAX endopeptidase 1): involved in, IMP PMID:10085069; IEA
- Rap1gds1 (RAP1, GTP-GDP dissociation stimulator 1): involved in, ISO
- Icmt (isoprenylcysteine carboxyl methyltransferase): involved in, IMP PMID:10747846
- Fnta (farnesyltransferase, CAAX box, alpha): involved in, IDA PMID:14622576; IMP PMID:21266780; IMP PMID:33098528

Further genes annotated to more specific terms (2):
- Usp17le (ubiquitin specific peptidase 17-like E)
- Zmpste24 (zinc metallopeptidase, STE24)
